# RAI1

Organism: Saccharomyces cerevisiae
Source: YeastEnrichr library PPI Hubs BioGRID 2018
Set type: interaction partners of the named gene

Genes (53):
RPL20A, RPL6B, RPL4A, SIT4, RPL10, RPL16A, RPL3, RPS13, GRC3, RPL18A, RPL9A, RPS6A, RPL6A, RPB3, RPC82, NOP15, SSB2, SRO9, RPS8A, RPL17A, LAS1, RRP17, SPT5, RPL27A, RPL30,
RPL13A, RPS15, RCK1, RPL7A, VAM6, SSZ1, RPS11A, RPL15A, RPS5, SBP1, PHO85, RPS3, RPF2, RPL12A, PAB1, RTT103, RPS17B, RPL21A, RAT1, RPL19A, CRM1, CDC48, RPL8A, RPL8B, RPS4A,
RPL36A, RPL16B, RPP0
